Neonatal Intractable Myoclonus
Homo sapiens, Rat Genome Database disease ontology annotations

A severe neurologic disorder characterized by the onset of intractable myoclonic seizures soon after birth. Affected infants have intermittent apnea, abnormal eye movements, pallor of the optic nerve, and lack of developmental progress. Brain imaging shows a progressive leukoencephalopathy. (OMIM)

Identifier: DOID:9006777
Synonyms: KIF5A-RELATED INTRACTABLE NEONATAL MYOCLONUS; NEIMY
Parent terms: is a Myoclonus
Evidence codes: IAGP association of genotype and phenotype

Genes annotated directly (1):
- KIF5A (kinesin family member 5A): IAGP from ClinVar; IAGP from OMIM; IAGP from ClinVar PMID:18853458; 2 more
